# thiamine-responsive megaloblastic anemia syndrome

Organism: Danio rerio
Source: Alliance of Genome Resources disease annotations
Evidence codes: IEA electronic annotation

A syndrome that is characterized by megaloblastic anemia, non-type I diabetes mellitus, and sensorineural deafness where the anemia and sometimes diabetes is repsonsive to high doses of thiamine, and that has material basis in homozygous mutation in the solute carrier family 19 member 2 (SLC19A2) gene on chromosome 1q24.

Associated genes (3):
- slc19a1 (solute carrier family 19 member 1): implicated via orthology, IEA based on folt-2 (Cel)
- slc19a2 (solute carrier family 19 member 2): implicated via orthology, IEA based on SLC19A2 (Hsa), Slc19a2 (Mmu)
- slc19a3b (solute carrier family 19 member 3b): implicated via orthology, IEA based on folt-2 (Cel)

Identifier: DOID:0090117
Synonyms: Abboud syndrome; Rogers syndrome; SLC19A2-RELATED CONDITION; thiamine metabolism dysfunction syndrome 1; thiamine metabolism dysfunction syndrome 1 (megaloblastic anemia, diabetes mellitus, and deafness type); thiamine-responsive anaemia syndrome
Parent terms: is a autosomal recessive disease; is a thiamine deficiency disease; is a sensorineural hearing loss; is a megaloblastic anemia; is a syndrome; is a diabetes mellitus
